sirt2
Homo sapiens, Harmonizome dataset GeneRIF Biological Term Annotations

sirtuin 2. This gene encodes a member of the sirtuin family of proteins, homologs to the yeast Sir2 protein. Members of the sirtuin family are characterized by a sirtuin core domain and grouped into four classes. The functions of human sirtuins have not yet been determined; however, yeast sirtuin proteins are known to regulate epigenetic gene silencing and suppress recombination of rDNA. Studies suggest that the human sirtuins may function as intracellular regulatory proteins with mono-ADP-ribosyltransferase activity. The protein encoded by this gene is included in class I of the sirtuin family. Several transcript variants are resulted from alternative splicing of this gene. [provided by RefSeq, Jul 2010] (NCBI Entrez Gene Database, 22933)

Set type: biological term
Association: gene-biological term associations from literature-supported statements describing functions of genes
Measurement: association by literature curation

Genes (30):
AKT1 CDKN2A MAP2K1 KRT8 HIF1A EIF5A MDM2 G6PD MIR21 CSK MAPK1 HOXA10 TP53 JAK3 FOXO3 YWHAQ PSEN1 BUB1B KRAS IFNGR2 FRY SIRT2 APOE ATG7 ELP3
SIRT1 HDAC6 MAPK3 EP300 RPS6KB1
